Bacterial Glycosyltransferase MurG (Bact murG)
Therapeutic Target Database, literature-reported target

Gene: Bact murG
Synonyms: Undecaprenyl-PP-MurNAc-pentapeptide-UDPGlcNAc GlcNAc transferase; MurG
Class: Hexosyltransferase
EC number: EC 2.4.1.227
Function: Cell wall formation. Catalyzes the transfer of a GlcNAc subunit on undecaprenyl-pyrophosphoryl-MurNAc-pentapeptide (lipid intermediate I) to form undecaprenyl-pyrophosphoryl-MurNAc- (pentapeptide)GlcNAc (lipid intermediate II).

Drugs by highest clinical status
Investigative: Uridine-Diphosphate-N-Acetylgalactosamine (inhibitor)
